Organism: Homo sapiens
Source: Enrichr library ClinVar 2025
Set type: genes associated with a disease
Resource: https://www.ncbi.nlm.nih.gov/clinvar/

Genes (15):
SPG7 VRK1 GARS1 IGHMBP2 MORC2 DCTN1 DYNC1H1 SH3TC2 TRPV4 HSPB3 MARS1 SPTAN1 PXMP2 SETX PLEKHG5

Gene list: DISTAL SPINAL MUSCULAR ATROPHY
